Organism: Homo sapiens
Source: GenCC gene-disease validity submissions

Genes (1):
- SHOX (SHOX homeobox): supportive (autosomal dominant, Orphanet)

Disease: SHOX-related short stature
Identifier: MONDO:0010367
